PhoR-PhoB iModulon
Acinetobacter baumannii AB5075, iModulonDB, dataset precise139

Function: Two-component system regulating inorganic phosphate levels
Category: Inorganic ions
Method: independent component analysis of an RNA expression compendium
Expression variance explained: 0.49%

Member genes:
- ABUW_0038: hypothetical protein
- phoB (ABUW_0106): phosphate regulon transcriptional regulatory protein PhoB [Transcription]
- ABUW_0437: hypothetical protein
- ABUW_1115: phosphate ABC transporter, substrate-binding protein [Inorganic ion transport and metabolism]
- pstC (ABUW_1116): phosphate ABC transporter, permease protein (EsvD) [Inorganic ion transport and metabolism]
- pstA (ABUW_1117): phosphate ABC transporter, permease protein [Inorganic ion transport and metabolism]
- pstB (ABUW_1118): phosphate ABC transporter, ATP-binding protein [Inorganic ion transport and metabolism]
- ABUW_1538: hypothetical protein
- ABUW_1662: hypothetical protein
- ABUW_1791: hypothetical protein [Function unknown]
- ABUW_2143: hypothetical protein [Function unknown]
- ABUW_2160: putative porin [Cell wall/membrane/envelope biogenesis]
- ABUW_2270: hypothetical protein
- ABUW_3039: acyl-CoA N-acyltransferase [Function unknown]
- ABUW_3059: hypothetical protein [Function unknown]
- tatA (ABUW_3411): Sec-independent protein translocase protein [Intracellular trafficking, secretion, and vesicular transport]
- tatB (ABUW_3412): Sec-independent protein translocase protein [Intracellular trafficking, secretion, and vesicular transport]
- tatC (ABUW_3413): twin arginine-targeting protein translocase TatC [Intracellular trafficking, secretion, and vesicular transport]
- ABUW_3414: alkaline phosphatase [Function unknown]
- phoU (ABUW_3619): phosphate transport system regulatory protein PhoU [Inorganic ion transport and metabolism]
